GO term: protein-containing complex organization
Species: Rattus norvegicus
Database: Gene Ontology annotations
Description: Any process in which macromolecules aggregate, disaggregate, or are modified, resulting in the formation, disassembly, or alteration of a protein complex.
Identifier: GO:0043933
Synonyms: protein complex subunit organisation; protein complex subunit organization
Parent terms: is a cellular component organization
Child terms with annotated genes: protein-DNA-RNA complex organization (1); nuclear pore organization (16); protein-containing complex disassembly (157); protein-containing complex remodeling (33); intermediate filament polymerization or depolymerization (3); protein-containing complex assembly (2034); protein-DNA complex organization (163); protein-lipid complex organization (50); protein-RNA complex organization (1034)
Aspect: biological process
Further genes annotated only to more specific terms: 2196
Evidence codes: IEA electronic annotation; ISO sequence orthology

Genes annotated directly (4):
- Ckap5 (cytoskeleton associated protein 5): involved in, IEA
- Plec (plectin): involved in, ISO
- Uvrag (UV radiation resistance associated): involved in, IEA
- Washc5 (WASH complex subunit 5): acts upstream of or within, ISO
